B-cell acute lymphoblastic leukemia
Homo sapiens, Rat Genome Database disease ontology annotations

An acute lymphocytic leukemia characterized by too many B-cell lymphoblasts (immature white blood cells) in the bone marrow and blood.

Identifier: DOID:0080638
Synonyms: B acute lymphoblastic leukemia; B-cell acute lymphocytic leukemia
Parent terms: is a lymphoma; is a acute lymphoblastic leukemia
Child terms with annotated genes: B-lymphoblastic leukemia/lymphoma (114)
Evidence codes: IAGP association of genotype and phenotype

Genes annotated directly (1):
- NSD2 (nuclear receptor binding SET domain protein 2): IAGP from ClinVar PMID:23823660

Further genes annotated to more specific terms (114):
- ETV6 (ETS variant transcription factor 6)
- ABCG2 (ATP binding cassette subfamily G member 2 (JR blood group))
- PLCG2 (phospholipase C gamma 2)
- IL10 (interleukin 10)
- CCDC50 (coiled-coil domain containing 50)
- CD86 (CD86 molecule)
- STK11 (serine/threonine kinase 11)
- DNMT3B (DNA methyltransferase 3 beta)
- PPP2R5C (protein phosphatase 2 regulatory subunit B'gamma)
- SF3B1 (splicing factor 3b subunit 1)
- AICDA (activation induced cytidine deaminase)
- IL5 (interleukin 5)
- MS4A1 (membrane spanning 4-domains A1)
- BMPR1A (bone morphogenetic protein receptor type 1A)
- BCL2L1 (BCL2 like 1)
- PRKD2 (protein kinase D2)
- PMAIP1 (phorbol-12-myristate-13-acetate-induced protein 1)
- TNFSF11 (TNF superfamily member 11)
- PALB2 (partner and localizer of BRCA2)
- MIR145 (microRNA 145)
- TNF (tumor necrosis factor)
- RBL2 (RB transcriptional corepressor like 2)
- ISX (intestine specific homeobox)
- CRLF2 (cytokine receptor like factor 2)
- CPEB1 (cytoplasmic polyadenylation element binding protein 1)
- APOE (apolipoprotein E)
- ICAM1 (intercellular adhesion molecule 1)
- PAX5 (paired box 5)
- BRD2 (bromodomain containing 2)
- CD79B (CD79b molecule)
- CCN2 (cellular communication network factor 2)
- MIR143 (microRNA 143)
- ABL1 (ABL proto-oncogene 1, non-receptor tyrosine kinase)
- DUX4 (double homeobox 4)
- MTHFR (methylenetetrahydrofolate reductase)
- F13A1 (coagulation factor XIII A chain)
- TERT (telomerase reverse transcriptase)
- IL1RN (interleukin 1 receptor antagonist)
- ACOXL (acyl-CoA oxidase like)
- FAS (Fas cell surface death receptor)
- FH (fumarate hydratase)
- IL19 (interleukin 19)
- IDO1 (indoleamine 2,3-dioxygenase 1)
- BTK (Bruton tyrosine kinase)
- GNAS (GNAS complex locus)
- CTLA4 (cytotoxic T-lymphocyte associated protein 4)
- DKC1 (dyskerin pseudouridine synthase 1)
- CD5 (CD5 molecule)
- POLB (DNA polymerase beta)
- WT1 (WT1 transcription factor)
- P2RX7 (purinergic receptor P2X 7)
- BMF (Bcl2 modifying factor)
- TDO2 (tryptophan 2,3-dioxygenase)
- ERCC4 (ERCC excision repair 4, endonuclease catalytic subunit)
- LILRA4 (leukocyte immunoglobulin like receptor A4)
- BCL2 (BCL2 apoptosis regulator)
- F3 (coagulation factor III, tissue factor)
- MYB (MYB proto-oncogene, transcription factor)
- TP53 (tumor protein p53)
- STAT3 (signal transducer and activator of transcription 3)
- MGA (MAX dimerization protein MGA)
- PDGFRA (platelet derived growth factor receptor alpha)
- CYP3A5 (cytochrome P450 family 3 subfamily A member 5)
- IL6 (interleukin 6)
- THBD (thrombomodulin)
- RUNX1 (RUNX family transcription factor 1)
- ITGA4 (integrin subunit alpha 4)
- KLRC4 (killer cell lectin like receptor C4)
- VDR (vitamin D receptor)
- STAT5A (signal transducer and activator of transcription 5A)
- IGHV3-21 (immunoglobulin heavy variable 3-21)
- PECAM1 (platelet and endothelial cell adhesion molecule 1)
- GATA3 (GATA binding protein 3)
- BCR (BCR activator of RhoGEF and GTPase)
- IRF8 (interferon regulatory factor 8)
- FLT3 (fms related receptor tyrosine kinase 3)
- MSH6 (mutS homolog 6)
- ATF7IP (activating transcription factor 7 interacting protein)
- SP140 (SP140 nuclear body protein)
- IRF4 (interferon regulatory factor 4)
- XRCC1 (X-ray repair cross complementing 1)
- FARP2 (FERM, ARH/RhoGEF and pleckstrin domain protein 2)
- TFRC (transferrin receptor)
- IL1A (interleukin 1 alpha)
- TNFRSF10A (TNF receptor superfamily member 10a)
- SUFU (SUFU negative regulator of hedgehog signaling)
- ERCC2 (ERCC excision repair 2, TFIIH core complex helicase subunit)
- AHR (aryl hydrocarbon receptor)
- C11orf21 (chromosome 11 open reading frame 21)
- BCL11A (BCL11 transcription factor A)
- MYC (MYC proto-oncogene, bHLH transcription factor)
- IL1B (interleukin 1 beta)
- TNFSF13 (TNF superfamily member 13)
- CD40LG (CD40 ligand)
- PTGS2 (prostaglandin-endoperoxide synthase 2)
- NF1 (neurofibromin 1)
- ATM (ATM serine/threonine kinase)
- LEF1 (lymphoid enhancer binding factor 1)
- TCF3 (transcription factor 3)
- TNFSF8 (TNF superfamily member 8)
- CDKN2A (cyclin dependent kinase inhibitor 2A)
- QPCT (glutaminyl-peptide cyclotransferase)
- RB1 (RB transcriptional corepressor 1)
- CBL (Cbl proto-oncogene)
- PRAME (PRAME nuclear receptor transcriptional regulator)
- AKR1C3 (aldo-keto reductase family 1 member C3)
- CD40 (CD40 molecule)
- IKZF1 (IKAROS family zinc finger 1)
- CCND1 (cyclin D1)
- TNFRSF11A (TNF receptor superfamily member 11a)
- CDKN2B-AS1 (CDKN2B and CDKN2A antisense cis and trans regulatory RNA 1)
- TFPI (tissue factor pathway inhibitor)
- TOPBP1 (DNA topoisomerase II binding protein 1)
- IFNG (interferon gamma)
